early-onset ataxia with oculomotor apraxia and hypoalbuminemia
Homo sapiens, Alliance of Genome Resources disease annotations

An autosomal recessive cerebellar ataxia that is characterized by progressive cerebellar ataxia including oculomotor apraxia, severe neuropathy and hypoalbuminemia, has material basis in autosomal recessive inheritance of mutation in the APTX gene.

Identifier: DOID:0050754
Synonyms: adult-onset ataxia with oculomotor apraxia; AOA; AOA1; ataxia-oculomotor apraxia 1; ataxia-oculomotor apraxia syndrome; Ataxia-telangiectasia-like syndrome
Parent terms: is a autosomal recessive cerebellar ataxia; is a apraxia; is a Hypoalbuminemia
Evidence codes: IAGP association of genotype and phenotype; IEA electronic annotation

Associated genes (1):
- APTX (aprataxin): implicated, IAGP PMID:12196655; IAGP PMID:17572444; IAGP PMID:21465257; 1 more | implicated via orthology, IEA based on Aptx (Dme)
